Organism: Mus musculus
Source: Alliance of Genome Resources curated wild-type expression
Aspect: anatomical structure

Genes expressed here (83):
- Slc40a1 (solute carrier family 40 (iron-regulated transporter), member 1): (TS28, knock-in reporter)
- Gabra4 (gamma-aminobutyric acid type A receptor subunit alpha 4): (TS28, knock-in reporter)
- Tgfbr1 (transforming growth factor, beta receptor I): (TS28, knock-in reporter)
- Cldn7 (claudin 7): (TS28, immunohistochemistry) PMID:22275141; (TS26, immunohistochemistry) PMID:22275141
- Pygo2 (pygopus 2): (TS23, immunohistochemistry) PMID:18452912
- Lipa (lipase A, lysosomal acid type): (TS28, RNA in situ) PMID:8725147
- Sel1l (sel-1 suppressor of lin-12-like (C. elegans)): (TS27, knock-in reporter) PMID:20170518
- Eea1 (early endosome antigen 1): (TS28, immunohistochemistry) PMID:19097053
- Itln1 (intelectin 1 (galactofuranose binding)): (TS28, immunohistochemistry) PMID:15222482
- Amy (amylase complex): (TS22, immunohistochemistry) PMID:27349930; (TS22, immunohistochemistry) PMID:12921743; 14 more
- Ppard (peroxisome proliferator activator receptor delta): (TS28, knock-in reporter)
- Aqp12 (aquaporin 12): (TS28, RNA in situ) PMID:15809071
- Adamts5 (ADAM metallopeptidase with thrombospondin type 1 motif 5): (TS28, knock-in reporter)
- Spink1 (serine peptidase inhibitor, Kazal type 1): (TS23, knock-in reporter) PMID:18386042; (TS25, RNA in situ) PMID:18386042; 2 more
- Tjp1 (tight junction protein 1): (TS28, immunohistochemistry) PMID:22275141
- Pkd1 (polycystin 1, transient receptor potential channel interacting): (TS27, immunohistochemistry) PMID:9140045
- Myc (Myc proto-oncogene, bHLH transcription factor): (TS24, RNA in situ) PMID:2911736
- Cdh4 (cadherin 4): (TS28, immunohistochemistry) PMID:7493641; (TS26, immunohistochemistry) PMID:7493641
- Prss2 (serine protease 2): (TS26, RNA in situ) PMID:2294404; (TS24, RNA in situ) PMID:2294404; 2 more
- Rgs4 (regulator of G-protein signaling 4): (TS28, knock-in reporter)
- Slc9a6 (solute carrier family 9 (sodium/hydrogen exchanger), member 6): (TS28, knock-in reporter)
- Ca9 (carbonic anhydrase 9): (TS28, immunohistochemistry) PMID:15385577; (TS28, immunohistochemistry) PMID:16719910
- Ptf1a (pancreas specific transcription factor, 1a): (TS21, knock-in reporter) PMID:18294628; (TS26, immunohistochemistry) PMID:18347078; 4 more
- Mtmr2 (myotubularin related protein 2): (TS28, knock-in reporter)
- Ppm1g (protein phosphatase 1G (formerly 2C), magnesium-dependent, gamma isoform): (TS28, knock-in reporter)
- Nf2 (neurofibromin 2): (TS22, immunohistochemistry) PMID:40081783
- Clu (clusterin): (TS24, RNA in situ) PMID:8354695; (TS26, RNA in situ) PMID:8354695
- Hnf4a (hepatic nuclear factor 4, alpha): (TS28, immunohistochemistry) PMID:17996499
- Celsr2 (cadherin, EGF LAG seven-pass G-type receptor 2): (TS28, knock-in reporter)
- Slc6a9 (solute carrier family 6 (neurotransmitter transporter, glycine), member 9): (TS28, knock-in reporter)
- Mapkapk2 (MAP kinase-activated protein kinase 2): (TS28, knock-in reporter)
- Esrrg (estrogen-related receptor gamma): (TS28, knock-in reporter)
- Pkd2l2 (polycystic kidney disease 2-like 2): (TS28, knock-in reporter)
- Vamp2 (vesicle-associated membrane protein 2): (TS28, immunohistochemistry) PMID:19097053
- Notch1 (notch 1): (TS21, immunohistochemistry) PMID:17685488
- Cpa1: (TS26, immunohistochemistry) PMID:12921743
- Bhlha15 (basic helix-loop-helix family, member a15): (TS24, immunohistochemistry) PMID:15003629; (TS28, immunohistochemistry) PMID:40879084; 1 more
- Cldn5 (claudin 5): (TS28, immunohistochemistry) PMID:22275141
- Lamp1 (lysosomal-associated membrane protein 1): (TS28, immunohistochemistry) PMID:19097053
- Plagl1 (pleiomorphic adenoma gene-like 1): (TS25, RNA in situ) PMID:21305342; (TS23, RNA in situ) PMID:21305342; 1 more
- Phpt1 (phosphohistidine phosphatase 1): (TS28, immunohistochemistry) PMID:19396692
- Cldn1 (claudin 1): (TS28, immunohistochemistry) PMID:22275141
- Lmbr1l (limb region 1 like): (TS28, knock-in reporter)
- Slc7a8 (solute carrier family 7 (cationic amino acid transporter, y+ system), member 8): (TS28, knock-in reporter)
- Nes (nestin): (TS28, immunohistochemistry) PMID:14706696; (TS25, immunohistochemistry) PMID:14706695; 1 more
- Gjb1 (gap junction protein, beta 1): (TS26, immunohistochemistry) PMID:15003629
- Tmem184a (transmembrane protein 184a): (TS28, immunohistochemistry) PMID:19097053
- Ppm1f (protein phosphatase 1F (PP2C domain containing)): (TS28, knock-in reporter)
- Pam16 (presequence translocase-asssociated motor 16): (TS28, immunohistochemistry) PMID:12704206
- Arf6 (ARF GTPase 6): (TS27, RNA in situ) PMID:21069828; (TS28, RNA in situ) PMID:21069828
- Pdx1: (TS26, immunohistochemistry) PMID:14651921
- Sod1 (superoxide dismutase 1, soluble): (TS24, immunohistochemistry) PMID:18716442; (TS25, immunohistochemistry) PMID:18716442; 3 more
- Xbp1 (X-box binding protein 1): (TS21, RNA in situ) PMID:7693055; (TS26, RNA in situ) PMID:7693055; 1 more
- Islr (immunoglobulin superfamily containing leucine-rich repeat): (TS28, RNA in situ) PMID:31439548
- Adgre5 (adhesion G protein-coupled receptor E5): (TS28, knock-in reporter)
- Pde11a (phosphodiesterase 11A): (TS28, immunohistochemistry) PMID:33127481
- Mtmr1 (myotubularin related protein 1): (TS28, knock-in reporter)
- Rab3d (RAB3D, member RAS oncogene family): (TS28, immunohistochemistry) PMID:15003629
- Foxa2 (forkhead box A2): (TS28, immunohistochemistry) PMID:15567715
- Cldn3 (claudin 3): (TS28, immunohistochemistry) PMID:22275141; (TS26, immunohistochemistry) PMID:22275141
- Adipor2 (adiponectin receptor 2): (TS28, knock-in reporter)
- Lats2 (large tumor suppressor 2): (TS28, knock-in reporter); (TS22, immunohistochemistry) PMID:40081783
- Nr5a2 (nuclear receptor subfamily 5, group A, member 2): (TS28, RNA in situ) PMID:10559496
- Wwtr1 (WW domain containing transcription regulator 1): (TS22, immunohistochemistry) PMID:40081783; (TS24, immunohistochemistry) PMID:26378466
- Slc1a4 (solute carrier family 1 (glutamate/neutral amino acid transporter), member 4): (TS28, immunohistochemistry) PMID:15631009
- Onecut1 (one cut domain, family member 1): (TS26, RNA in situ) PMID:9441665; (TS23, immunohistochemistry) PMID:19766716
- Etl4 (enhancer trap locus 4): (TS23, RNA in situ) PMID:26678520
- Tpp1 (tripeptidyl peptidase I): (TS28, knock-in reporter)
- Aff1 (AF4/FMR2 family, member 1): (TS28, RNA in situ) PMID:9365243
- Gba1 (glucosylceramidase beta 1): (TS27, RNA in situ) PMID:11749048; (TS28, RNA in situ) PMID:11749048
- Fgfbp1 (fibroblast growth factor binding protein 1): (TS24, immunohistochemistry) PMID:11819092
- Ica1 (islet cell autoantigen 1): (TS28, immunohistochemistry) PMID:8603775
- Muc1 (mucin 1, transmembrane): (TS28, immunohistochemistry) PMID:17563382
- Yap1 (yes-associated protein 1): (TS22, immunohistochemistry) PMID:40081783
- Sox9 (SRY (sex determining region Y)-box 9): (TS26, RNA in situ) PMID:12815626
- Cela2a (chymotrypsin-like elastase family, member 2A): (TS27, RNA in situ) PMID:2294404; (TS28, RNA in situ) PMID:2294404; 2 more
- Lats1 (large tumor suppressor): (TS22, immunohistochemistry) PMID:40081783
- Gpx3 (glutathione peroxidase 3): (TS25, immunohistochemistry) PMID:21948268; (TS22, RNA in situ) PMID:21948268; 7 more
- Map7 (microtubule-associated protein 7): (TS26, RNA in situ) PMID:9745708
- Tfrc (transferrin receptor): (TS28, immunohistochemistry) PMID:19097053
- Ctsc (cathepsin C): (TS28, knock-in reporter)
- Gsk3b (glycogen synthase kinase 3 beta): (TS28, knock-in reporter)
- Extl3 (exostosin-like glycosyltransferase 3): (TS26, RNA in situ) PMID:14618397; (TS22, RNA in situ) PMID:14618397; 2 more

Structure: pancreatic acinus
Identifier: EMAPA:35651
Parent terms: part of exocrine pancreas; part of pancreas lobe
